Organism: Homo sapiens
Source: Blood transcription modules (Li and others, 2014)

Genes (11):
IL1B, BUB3, PPP1CC, CCNG1, USP16, CD2AP, BMI1, IL1A, EREG, OSM, HAUS3

Module: TBA (M190)
